# lauric acid

Organism: Homo sapiens
Source: Probes & Drugs

Targets (12):
- TSHR (thyroid stimulating hormone receptor): biochemical pActivity 6.15
- GPR84 (G protein-coupled receptor 84): agonist; biochemical pActivity 5.05; cellular pActivity 5.06
- PPARG (peroxisome proliferator activated receptor gamma): biochemical pActivity 4.52
- PLA2G2A (phospholipase A2 group IIA): inhibitor
- HDAC11 (histone deacetylase 11): biochemical pActivity 4.19
- FFAR1 (free fatty acid receptor 1): cellular pActivity 5.1
- TLR4 (toll like receptor 4): inhibitor
- PPARA (peroxisome proliferator activated receptor alpha): biochemical pActivity 4.52
- PPARD (peroxisome proliferator activated receptor delta): biochemical pActivity 4.52
- LTF (lactotransferrin): inhibitor
- FFAR4 (free fatty acid receptor 4): cellular pActivity 5.12
- RORC (RAR related orphan receptor C): biochemical pActivity 4.5
